# maltose transporting porin activity

Organism: Escherichia coli K-12
Source: Gene Ontology annotations
Aspect: molecular function
Evidence codes: IDA direct assay; IEA electronic annotation

Enables the transfer of maltose from one side of a membrane to the other. Maltose is the disaccharide 4-O-alpha-D-glucopyranosyl-D-glucopyranose, an intermediate in the enzymatic breakdown of glycogen and starch. This transporter is a porin so enables the energy independent passage of substances, sized less than 1000 Da, across a membrane. The transmembrane portions of porins consist exclusively of beta-strands which form a beta-barrel. They are found in the outer membranes of Gram-negative bacteria, mitochondria, plastids and possibly acid-fast Gram-positive bacteria.

Genes annotated directly (2):
- lamB (maltose outer membrane channel/phage lambda receptor protein): enables, IEA
- ompG (outer membrane porin G): enables, IDA PMID:2473977

Identifier: GO:0015481
Synonyms: maltoporin
Parent terms: is a maltose transmembrane transporter activity; is a porin activity
